GO term: threonine deaminase activity
Species: Dictyostelium discoideum
Database: Gene Ontology annotations
Description: Catalysis of the reaction: L-threonine = 2-oxobutanoate + NH4.
Identifier: GO:0004794
Synonyms: L-threonine ammonia-lyase (2-oxobutanoate-forming); L-threonine ammonia-lyase activity; L-threonine deaminase activity; L-threonine dehydratase activity; threonine dehydrase activity
Parent terms: is a ammonia-lyase activity
Aspect: molecular function
Evidence codes: IBA biological aspect of ancestor; IEA electronic annotation; ISS sequence or structural similarity

Genes annotated directly (2):
- DDB_G0277245 (serine/threonine dehydratase): enables, ISS; IBA
- sds (L-serine ammonia-lyase): enables, IBA; IEA
